trachea stenosis
Mus musculus, Mouse Genome Informatics, Mammalian Phenotype annotations of single-gene genotypes

abnormal narrowing or constriction of the trachea

Identifier: MP:0010883
Synonyms: narrow trachea; tracheal stenosis
Parent terms: is a abnormal trachea morphology

Genes whose perturbation gives this phenotype (6):
- Cacna1h (calcium channel, voltage-dependent, T type, alpha 1H subunit): Cacna1h<tm1Kcam>/Cacna1h<tm1Kcam> PMID:24778262
- Fstl1 (follistatin-like 1): Fstl1<tm1.1Ning>/Fstl1<tm1.1Ning> PMID:21482757
- Gli2 (GLI-Kruppel family member GLI2): Gli2<tm1Alj>/Gli2<tm1Alj> PMID:9731531
- Hoxa5 (homeobox A5): Hoxa5<tm1Rob>/Hoxa5<tm1Rob> PMID:9441679
- Notum (notum palmitoleoyl-protein carboxylesterase): Notum<em150Sinn>/Notum<em150Sinn> PMID:29428562
- Traf4 (TNF receptor associated factor 4): Traf4<tm1Lind>/Traf4<tm1Lind> PMID:10934170; Traf4<tm2Lind>/Traf4<tm2Lind> PMID:10934170
